# HCC827 Cytosol C5 30609389

Organism: Homo sapiens
Source: Enrichr library SubCell BarCode
Set type: proteins located in a subcellular compartment
Resource: http://www.subcellbarcode.org/

Genes (250):
ABRAXAS2, ACLY, ACY3, ADAT1, AIF1L, ALAD, ALOX5, AMMECR1L, AMPD2, APEX1, APOBEC3A, ARHGEF35, ARIH1, ARR3, ARRB1, ARRB2, ATG13, BAG3, BCCIP, BOD1, BRAP, BTF3L4, C12orf57, C1orf52, C4orf46,
C9orf78, CALD1, CARNMT1, CCDC6, CCDC91, CD2AP, CHIA, CHML, CLIP1, CLIP2, CLNS1A, CLUH, CNOT4, COPZ2, CORO1A, CORO1B, CRBN, CRIP2, CRTC3, CRYZL1, CUTC, CWF19L1, CYB5R2, DCAF16, DCPS,
DCUN1D2, DCUN1D4, DCUN1D5, DDI2, DFFB, DHRS11, DNAJC12, DNAJC2, DNAJC8, DNAL4, DPCD, DPP8, DR1, DUS1L, DUSP12, EEF1A1, EEF1A2, EGLN1, EIF2D, EIF4H, ELOC, EML1, EML4, FAM117A, FAM13A,
FBLIM1, FBXO22, FBXO3, FHL3, FKBP3, FKBP4, FLNA, FLNB, FTO, GBE1, GINS1, GINS2, GINS3, GINS4, GLUL, GMNN, GMPPA, GMPPB, GMPS, GON7, GPHN, GRIPAP1, GSPT1, GTF3A, HDGF,
HMGB3, HSPA14, HSPA4, HSPA4L, HSPH1, ILKAP, IRF6, IRF9, IVNS1ABP, KLHL18, LIMD2, LRRC14, LRRC47, LRRFIP1, MAP1B, MAP4, MAPK11, MAPRE3, MAT2A, MAT2B, MCMBP, METTL22, MIF4GD, MINDY4, MND1,
MRNIP, MRTFB, MYH9, MYL6B, NAA10, NAA15, NAA25, NAA30, NAA38, NAA50, NACA, NAE1, NAMPT, NEBL, NFATC2IP, NFKBIA, NOSIP, NUB1, OGA, OGFOD1, OGFR, OPLAH, OPTN, OSGEP, OTUD6B,
PABIR1, PABIR2, PACSIN1, PAPSS1, PAPSS2, PAWR, PDAP1, PEX19, PFDN2, PFDN4, PFDN6, PFKFB3, PGAM4, PIM1, PLAA, POTEF, PPM1G, PPP2CB, PRMT2, PSMC3IP, PTAR1, PTGES3, QTGAL, R3HDM1, RABEP1,
RAD1, RAD23B, RAD51AP1, RAD51C, RCC2, RELA, RNASEH2B, RNASEL, RNF113A, RNF181, RNF214, RNF8, RPAIN, SAAL1, SAE1, SBDS, SEPTIN2, SEPTIN6, SEPTIN8, SERF2, SETD6, SGTA, SIVA1, SMAD2, SPA17,
SPRTN, ST13, STIP1, SUB1, SWI5, TACC2, TBPL1, TCEA1, TCEAL1, THUMPD1, TMED8, TP53RK, TPM1, TPM3, TPM4, TPRKB, TRAFD1, TRMT13, TSEN15, TSN, TSNAX, TTLL12, UBA1, UBA2, UBA3,
UBAP1, UBE2A, UBR7, UBXN2B, UCK1, UGDH, UNC119, UPP1, USP13, USP14, USP15, USP5, VBP1, VCPIP1, VGLL4, WDR4, WDR53, WWTR1, XAF1, XPOT, YAP1, YWHAB, ZFAND3, ZFAND6, ZNRD2
